Disease: acromegaly
Species: Caenorhabditis elegans
Database: Alliance of Genome Resources disease annotations
Description: A disease of metabolism that has material basis in excessive growth hormone production which results in enlargement located in limb.
Identifier: DOID:2449
Synonyms: Inappropriate GH Secretion Syndrome (Acromegaly); Inappropriate Growth Hormone Secretion Syndrome (Acromegaly); somatotropin hypersecretion syndrome (acromegaly); somatotropin hypersecretion syndromes (acromegaly)
Parent terms: is a hyperpituitarism; is a Endocrine Bone Diseases
Evidence codes: IEA electronic annotation

Associated genes (1):
- ptl-1 (Microtubule-associated protein): implicated via orthology, IEA based on Mapt (Rno)
